# CRTAP

Organism: Homo sapiens
Source: miEAA, miRTarBase mature

microRNAs (67):
- hsa-miR-7106-5p
- hsa-miR-6799-5p
- hsa-miR-3155b
- hsa-miR-24-3p
- hsa-miR-6893-5p
- hsa-miR-3622b-5p
- hsa-miR-6511a-5p
- hsa-miR-1910-3p
- hsa-miR-940
- hsa-miR-296-3p
- hsa-miR-4524b-3p
- hsa-miR-552-3p
- hsa-miR-3915
- hsa-miR-6865-5p
- hsa-miR-6883-5p
- hsa-miR-7854-3p
- hsa-miR-548an
- hsa-miR-493-3p
- hsa-miR-6862-5p
- hsa-miR-5187-5p
- hsa-miR-4648
- hsa-miR-4284
- hsa-miR-4736
- hsa-miR-3928-3p
- hsa-miR-6757-5p
- hsa-miR-4699-5p
- hsa-miR-149-3p
- hsa-miR-30b-3p
- hsa-miR-6134
- hsa-miR-7977
- hsa-miR-4763-3p
- hsa-miR-4496
- hsa-miR-3665
- hsa-miR-6778-5p
- hsa-miR-539-5p
- hsa-miR-570-3p
- hsa-miR-4662a-3p
- hsa-miR-5683
- hsa-miR-3689a-3p
- hsa-miR-3611
- hsa-miR-6808-5p
- hsa-miR-4318
- hsa-miR-548m
- hsa-miR-98-5p
- hsa-miR-6089
- hsa-miR-3934-5p
- hsa-miR-484
- hsa-miR-1296-5p
- hsa-miR-3689c
- hsa-miR-3155a
- hsa-miR-4728-5p
- hsa-miR-134-3p
- hsa-miR-6779-5p
- hsa-miR-7-5p
- hsa-miR-1273h-5p
- hsa-miR-383-3p
- hsa-miR-1233-5p
- hsa-miR-7150
- hsa-miR-6815-5p
- hsa-miR-3714
- hsa-miR-4654
- hsa-miR-6780a-5p
- hsa-miR-6785-5p
- hsa-miR-4253
- hsa-miR-3689b-3p
- hsa-miR-4769-5p
- hsa-miR-1207-5p
